platelet alpha granule membrane
Homo sapiens, Harmonizome dataset COMPARTMENTS Text-mining Protein Localization Evidence Scores

The lipid bilayer surrounding the platelet alpha granule. (Gene Ontology, GO_0031092)

Set type: cellular component
Association: protein-cellular component associations from automated text-mining of biomedical literature
Measurement: association by text-mining

Genes (15):
- PROC (protein C, inactivator of coagulation factors Va and VIIIa)
- VWF (von Willebrand factor)
- PLAT (plasminogen activator, tissue type)
- SERPINC1 (serpin family C member 1)
- PLG (plasminogen)
- PROS1 (protein S)
- F3 (coagulation factor III, tissue factor)
- F2 (coagulation factor II, thrombin)
- SELP (selectin P)
- F2R (coagulation factor II thrombin receptor)
- PPBP (pro-platelet basic protein)
- ITGA2B (integrin subunit alpha 2b)
- EDN1 (endothelin 1)
- COG2 (component of oligomeric golgi complex 2)
- SSB (small RNA binding exonuclease protection factor La)
